Organism: Homo sapiens
Source: Enrichr library DisGeNET
Set type: genes associated with a disease
Resource: https://www.disgenet.org

Genes (17):
- CAT (catalase)
- CCK (cholecystokinin)
- DRD1 (dopamine receptor D1)
- DRD2 (dopamine receptor D2)
- DRD3 (dopamine receptor D3)
- FOSB (FosB proto-oncogene, AP-1 transcription factor subunit)
- GAD1 (glutamate decarboxylase 1)
- GCH1 (GTP cyclohydrolase 1)
- GDNF (glial cell derived neurotrophic factor)
- HOMER1 (homer scaffold protein 1)
- HTR2C (5-hydroxytryptamine receptor 2C)
- PDYN (prodynorphin)
- PENK (proenkephalin)
- PINK1 (PTEN induced kinase 1)
- RASGRF1 (Ras protein specific guanine nucleotide releasing factor 1)
- RGS9 (regulator of G protein signaling 9)
- TH (tyrosine hydroxylase)

Gene list: Dyskinesia, Drug-Induced
